microRNA set: GOLGA8B
Species: Homo sapiens
Database: miEAA, NPInter mature

microRNAs (15):
- hsa-miR-105-3p
- hsa-miR-1251-5p
- hsa-miR-125b-2-3p
- hsa-miR-1267
- hsa-miR-1272
- hsa-miR-203a-3p
- hsa-miR-2054
- hsa-miR-216b-5p
- hsa-miR-297
- hsa-miR-378a-5p
- hsa-miR-499a-3p
- hsa-miR-586
- hsa-miR-612
- hsa-miR-92a-1-5p
- hsa-miR-944
